Organism: Mus musculus
Source: Enrichr library MGI Mammalian Phenotype 2017
Set type: genes associated with a phenotype

Genes (13):
- Dlx1 (distal-less homeobox 1)
- Ednra (endothelin receptor type A)
- Emx2 (empty spiracles homeobox 2)
- Eya1 (EYA transcriptional coactivator and phosphatase 1)
- Naglu (alpha-N-acetylglucosaminidase (Sanfilippo disease IIIB))
- Nog (noggin)
- Pou3f4 (POU domain, class 3, transcription factor 4)
- Rpl38 (ribosomal protein L38)
- Sall1 (spalt like transcription factor 1)
- Sall4 (spalt like transcription factor 4)
- Scube3 (signal peptide, CUB domain, EGF-like 3)
- Tfap2a (transcription factor AP-2, alpha)
- Tgif1 (TGFB-induced factor homeobox 1)

Gene list: MP:0004739 conductive hearing loss
